Relations of Homo sapiens INPP5D in curated interaction databases, through Pathway Commons

INPP5D interacts with AGO2 (BioGRID) [PMID 25681748]; ARAP1 (BioGRID) [PMID 21275903]; ATG16L1 (BioGRID) [PMID 30196744]; BCR (BioGRID) [PMID 20304029]; CBL (BioGRID) [PMID 22706086]; CD22 (BioGRID/HPRD) [PMID 10373493, 10748054]; CD244 (IntAct) [PMID 24642916, 26221972]; CD2AP (BioGRID) [PMID 22706086]; CD300LF (HPRD) [PMID 15184070]; CLYBL (BioGRID) [PMID 20304029]; CRK (IntAct/BioGRID) [PMID 35044719]; CRKL (BioGRID/HPRD) [PMID 11443118]; CSF1R (BIND/HPRD) [PMID 15735664]; CSF3R (HPRD) [PMID 15470047]; CYSRT1 (IntAct/BioGRID) [PMID 32296183]; DAB1 (BioGRID) [PMID 22815893]; DAB2 (BioGRID) [PMID 11247302]; DDR1 (IntAct) [PMID 22057045]; DOK1 (BIND/BioGRID/HPRD) [PMID 10822173, 11071635, 15151996]; DOK2 (BIND/BioGRID/HPRD) [PMID 10822173, 17043143]; DOK3 (IntAct/HPRD) [PMID 10733577, 14993273, 17290227]; EPOR (IntAct/BioGRID/HPRD) [PMID 10660611, 15644415]; FANCA (IntAct) [PMID 31585087]; FAS (IntAct) [PMID 11786908]; FCGR1BP (BioGRID) [PMID 9232445].
INPP5D interacts with FCGR2B (IntAct/BioGRID/HPRD) [PMID 9148918, 9232445, 10382761, 11453982, 24642916]; FGR (HPRD) [PMID 10229804]; FLT3 (HPRD) [PMID 9918857]; GAB1 (HPRD) [PMID 11402314]; GAB2 (HPRD) [PMID 11402314]; GNB1 (IntAct) [PMID 31585087]; GRB2 (BioGRID/HPRD) [PMID 8723348, 9108392, 10748054, 10891441, 11453982, 12149229 and 2 more]; HCK (IntAct/HPRD) [PMID 12029088]; HMGA1 (IntAct/BioGRID) [PMID 30021884]; IL4R (IntAct/BioGRID/HPRD) [PMID 10358772, 11714803]; INPPL1 (BioGRID) [PMID 19380743]; JAK1 (HPRD) [PMID 10358772, 10875931]; JAK3 (HPRD) [PMID 10358772, 10875931]; KHDRBS3 (IntAct/BioGRID) [PMID 25416956, 32296183]; KIF14 (BioGRID) [PMID 31586073]; KIT (BioGRID/HPRD) [PMID 11071635]; KRT31 (IntAct/BioGRID) [PMID 25416956]; KRT40 (IntAct/BioGRID) [PMID 25416956]; KRTAP1-3 (IntAct/BioGRID) [PMID 32296183]; KRTAP10-3 (BioGRID) [PMID 25416956]; KRTAP10-7 (IntAct/BioGRID) [PMID 25416956]; KRTAP10-9 (IntAct/BioGRID) [PMID 25416956]; KRTAP6-3 (BioGRID) [PMID 32296183]; LIFR (IntAct) [PMID 31585087]; LILRB4 (HPRD) [PMID 9422771].
INPP5D interacts with LRRK1 (BioGRID) [PMID 20697350]; LY9 (IntAct) [PMID 26221972]; LYN (BioGRID/HPRD) [PMID 12882960]; MARK3 (BioGRID) [PMID 29089450]; MET (BIND/HPRD) [PMID 15735664]; MME (IntAct/BioGRID) [PMID 17342744]; NCK1 (BioGRID) [PMID 22267732]; NOTCH2NLA (IntAct/BioGRID) [PMID 25416956]; NTRK3 (IntAct/BioGRID) [PMID 35384245]; PECAM1 (BioGRID/HPRD) [PMID 10350061]; PIK3R1 (BioGRID) [PMID 9918857, 10066815, 12506011]; PLCG1 (HPRD) [PMID 15953601]; PRKCD (BioGRID) [PMID 12024011]; PRKN (BioGRID) [PMID 35256949]; PTPN11 (BioGRID/HPRD) [PMID 9110989, 11157475, 11453982]; RIN3 (BioGRID) [PMID 32552912]; SH2D1B (IntAct) [PMID 23322602]; SH3KBP1 (IntAct/BioGRID) [PMID 15090612, 22815893]; SHC1 (BIND/IntAct/BioGRID/HPRD) [PMID 8643691, 10194451, 10358772, 10570274, 10704825, 10748054 and 8 more]; SIRPA (IntAct) [PMID 24642916]; SLAMF1 (IntAct/BioGRID) [PMID 10229804, 11313386]; SYK (BioGRID) [PMID 22267732]; TLR9 (BioGRID) [PMID 30277474]; TNFRSF1A (IntAct) [PMID 11786908]; TRIP10 (BioGRID) [PMID 19041431].
INPP5D interacts with UBASH3B (BioGRID) [PMID 22267732]; XIAP (BioGRID) [PMID 22815893]; YES1 (IntAct) [PMID 35044719]; ZDHHC17 (IntAct/BioGRID) [PMID 24705354].